Organism: Homo sapiens
Source: miEAA, GO Annotations indirect mature

microRNAs (3):
hsa-miR-132-3p, hsa-miR-335-5p, hsa-miR-9-5p

microRNA set: positive regulation of melanosome transport (GO:1902910)
